glucose-stimulated beta cell function
Homo sapiens, Harmonizome dataset GAD Gene-Disease Associations

disease cluster belonging to disease group metabolic (Genetic Association Database)

Set type: disease
Association: gene-disease associations curated from genetic association studies
Measurement: genetic association by data aggregation from genome-wide association and other genetic association studies

Genes (12):
- ADCY5 (adenylate cyclase 5)
- ADRA2A (adrenoceptor alpha 2A)
- AGMO (alkylglycerol monooxygenase)
- C2CD4B (C2 calcium dependent domain containing 4B)
- CRY2 (cryptochrome circadian regulator 2)
- DGKB (diacylglycerol kinase beta)
- FADS1 (fatty acid desaturase 1)
- GLIS3 (GLIS family zinc finger 3)
- IGF1 (insulin like growth factor 1)
- MADD (MAP kinase activating death domain)
- PROX1 (prospero homeobox 1)
- SLC2A2 (solute carrier family 2 member 2)
